Organism: Pseudomonas aeruginosa PAO1
Source: Gene Ontology annotations
Aspect: molecular function
Evidence codes: IDA direct assay; IEA electronic annotation

Genes annotated directly (1):
- aguA: enables, IDA PMID:11673419; IEA

GO term: agmatine deiminase activity
Catalysis of the reaction: agmatine + H2O = N-carbamoylputrescine + NH4+.
Identifier: GO:0047632
Parent terms: is a hydrolase activity, acting on carbon-nitrogen (but not peptide) bonds, in linear amidines
